dimeric IgA immunoglobulin complex
Rattus norvegicus, Gene Ontology annotations

A protein complex composed of two monomeric IgA immunoglobulin complexes linked through both direct disulfide bonds and through a disulfide binded monomer of J chain acting as a bridge. Each IgA monomer consists of two identical immunoglobulin heavy chains of an IgA isotype and two identical immunoglobulin light chains, held together by disulfide bonds. Dimeric IgA is sometimes complexed additionally with secretory component, and present in the extracellular space, in mucosal areas or other tissues, or circulating in the blood or lymph.

Identifier: GO:0071750
Synonyms: dimeric IgA antibody
Parent terms: is a polymeric IgA immunoglobulin complex
Child terms with annotated genes: secretory dimeric IgA immunoglobulin complex (1)
Aspect: cellular component
Evidence codes: IEA electronic annotation; ISO sequence orthology

Genes annotated directly (1):
- Jchain (joining chain of multimeric IgA and IgM): part of, IEA; ISO
